Disease: Hyperandrogenism due to cortisone reductase deficiency
Species: Homo sapiens
Database: Orphanet rare diseases and associated genes
Description: A rare, genetic, endocrine disease characterized by defect in conversion of cortisone to active cortisol, resulting in ACTH-mediated excessive androgen release from adrenal glands. Premature adrenarche is typical with precocious pseudopuberty, proportionate tall stature and accelerated bone maturation in males, and hirsutism, oligoamenorrhea, central obesity and infertility in females. Imaging studies may indicate adrenal hyperplasia.
Identifier: ORPHA:168588
Parent terms: is a Adrenogenital syndrome; is a Anomaly of puberty or/and menstrual cycle of genetic origin; is a Anomaly of puberty or/and menstrual cycle

Associated genes (2):
- H6PD (hexose-6-phosphate dehydrogenase/glucose 1-dehydrogenase): disease-causing germline mutation(s) (loss of function), PMID:18628520
- HSD11B1 (hydroxysteroid 11-beta dehydrogenase 1): disease-causing germline mutation(s) (loss of function), PMID:21325058
